mantle zone of SeStr
Mus musculus, Enrichr library Allen Brain Atlas

Set type: genes expressed above or below the brain average in a brain structure
Resource: http://www.brain-map.org/

Up-regulated or higher (301):
Abcc6, Ablim2, Actn1, Adam12, Adamts18, Adcy5, Adora2a, Akap1, Alcam, Aldh1b1, Mak, Anxa9, Arhgap10, Arl4d, Arpc1a, Arpp21, Arx, Atp2b1, ATP5J2-PTCD1, Atxn1, Bbs10, Bcl11b, Bcr, Bhlhb9, Bpifa1,
Bub1b, C11ORF96, C14ORF80, C17ORF58, C1ORF177, C1qtnf3, C20ORF195, C2cd2l, C2ORF44, Ca11, Ca12, Hpca, Cacna2d3, Carhsp1, Cartpt, Cbr3, Ccm2, Ccnd2, Cd4, Cdc42ep3, Cdhr3, Cdk4, Cebpd, Cebpe, Cemip2,
Cep63, Chmp1b, Chn2, Chrm4, Chrna2, Chst10, Chst15, Ckap2, Clip4, Clvs1, Col6a1, Cpne5, Crisp2, Cryba4, Crybg3, Crym, Cxadr, Cxcr4, CYP3A7, Cyria, Dcx, Ddx5, Dgat2, Dgkb, Dguok,
Dlx2, Dlx6, Dpp4, Drd1, Drd2, Drd3, Efhc2, Eno4, Erlin1, Ets2, Ezh2, Fig4, Filip1, Flrt3, Foxm1, Gabrg3, Gabrr1, Gad2, Gal3st2, Galnt13, Glce, Glt6d1, Gnal, Gnb4, Gng7,
Gpank1, Gpbp1l1, Gpr149, Gpr6, Gpr83, Gpr88, Gprin3, Grm3, Grm7, Gsg1l, Gtf3c1, Gucy1a1, Hoxa10, Hrh3, Hscb, Htr1b, Inf2, Inppl1, Isl1, Isyna1, Itgb1bp1, Ivns1abp, Kazn, Kcna4, Kcna5,
Kcnab1, Kcnip2, Kcnj2, Kcnk2, Kcnq5, Kdm3a, KIAA1211L, KIAA1462, Kiss1r, Klhl10, Klhl2, Klhl7, Krt15, Lca5, Lilrb4a, Lingo3, Lipt1, LOC646862, Lpl, Lrrc63, Lrrn3, Man1a, Mchr1, Mcm4, Meis2,
Mfge8, MGC50722, Mki67, Mmp7, Mn1, Nab1, Nasp, Ncapg2, Neto1, Ngef, Nlrp9b, Npas2, Nphp1, Nr2c1, Nrg2, Nt5dc1, Ntrk1, Nup93, Oprk1, OR11A1, OR1I1, Or4n5, Or5a1, Osbpl8, Otof,
Otulinl, Pard3, Pcdhga10, Pcdhga9, Pde10a, Pde4b, Pde7b, Pdgfc, Pdyn, Peli1, Penk, Phactr1, Phf2, Phka1, Phlda1, Pik3c2b, Pitpnm2, Plekha5, Plk2, Plp2, Pold1, Pou3f4, Ppp1r1b, Ppp1r2, Ppp1r7,
Ppp1r9a, Ppp2r2a, Ppp3ca, Pptc7, Prc1, Prkar2b, Prkch, Ptges, Ptpn5, Pttg1ip, Pum1, Rab40b, Rap2b, Rarb, Rasd2, Rasgrp2, Rcvrn, Rem2, Rgs2, Rgs20, Rgs9, Ric8b, Rnasel, Robo1, Rps6ka4,
Rps6ka5, Rragd, Rrm2, S100pbp, S1pr1, Scmh1, Sema5b, Serpina9, Serpine2, Sertad4, Sh2d5, Shisa9, Shkbp1, Sigirr, Slc26a3, Slc41a1, Slc5a11, Smad4, Smg5, Smpd3, Sntg2, Snx25, Sowaha, Sox11, Sox4,
Sox8, Sp8, Spata13, Spata2l, Spock3, Spry2, Stard5, Stk26, Strn, Styxl2, Sytl5, Tac1, Tacr1, TAS2R10, Tbc1d10c, Tbc1d8, Tbx2, Tcerg1l, Tesc, Thbs4, Tiam2, Tmem131l, Tmem88, Tmod1, Tmtc2,
Tmtc4, Tnip3, Tomm70a, Top2a, Traip, Trerf1, Trhr, Trmt61a, Ttll10, Tyro3, Unc79, Upb1, Usp28, Usp50, Utrn, Vav1, Vsig2, Wdr17, Wfs1, Wnt16, Wnt2, Ypel2, Zbtb20, Zfp385b, ZNF799,
Zswim6

Down-regulated or lower (300):
Yipf2, Agap3, Nudt5, Cdr2, Htr2b, Ddx59, Cfap52, Clasp1, Mif, Il6st, Sncg, Cda, Ttll7, Ercc3, Tmem25, Grsf1, Soat2, Shox2, Gal3st4, Lrrcc1, Mapkapk2, EIF2S3, Frmpd1, Kcnn1, Znhit6,
Nat9, Rtp4, Ccdc82, Prr5l, Ptprcap, Fsd1l, Mthfsd, Acyp2, Gpr84, Nsdhl, Chchd5, Carmil2, Slc38a1, Nat2, Selenom, Cstb, Hgsnat, Ddx56, Pnpla7, Dok4, Cadps, Maea, Rc3h1, Sele, Pnpla3, Hapln4,
Mast1, Cib2, Ei24, Lsamp, Arl5a, Gale, Pnpla6, Slc27a3, Ankrd13d, Glb1, Rxylt1, Fat1, Mrps2, Sh2b2, Cnot2, Gpn1, Ppp5c, Fntb, Snrnp25, Ier3ip1, Poglut1, Adipor2, Slc4a8, Gigyf2, Trappc4,
Lingo2, Tmem184c, Mul1, Odf2, Atp9b, Xpo4, Tmem208, Mrpl47, Sack1h, KIAA1407, Artn, Spg11, Fggy, Klc2, Fbn2, Mcf2, Hmx3, Cdh22, Ehd3, Atl3, Nsrp1, Aplnr, Cisd3, Mrps34, Ldhd,
Lax1, Pdcd2, Slc1a6, Atp1a4, Sec11c, Paqr7, Gjb6, Dgcr2, Mphosph6, Srpra, Cdkl1, Map4k2, Irx1, Taf13, Lamp1, Cd36, Hes2, Ak8, Crygc, Abca5, Tns1, Plcd1, Mob2, Nsun4, Dus1l,
Krt222, Mmaa, Efhd2, Hdac9, Vdr, Pla2g7, Stoml2, Chchd7, Pakap, Ubxn4, Polrmt, Ccdc92, Cxcl3, Tdp2, Bend6, Slc22a8, Tns2, Dock9, Il33, Hsd17b11, Uba3, Tbc1d1, Tmem150c, Htra2, Atmin,
Pak1, Tsc22d4, Pars2, Lamtor2, Exosc4, Pgap6, Plcb4, Atp13a2, Slc7a10, A1bg, Dexi, H2aj, Stk39, Pals1, Lifr, Acap1, Chst8, Dipk1b, Rnf130, Crot, ZNF175, Rnf217, Psmb3, Nkrf, Kifc3,
Apba1, Inpp5e, Sri, Traf2, Akap12, Scel, Met, Dgkq, Hfe, Vps26c, KIAA1522, Emb, Pycr3, Alg2, Cep350, Rxrb, Zcchc2, Prune2, Tspan17, Csnk1d, Greb1, Clcn5, Fam149a, Pklr, Gtpbp8,
Smyd2, Zkscan6, Tmem145, Ephb2, Hecw1, Cdh20, Stxbp1, Slc6a9, Zfp639, Lig3, Tsen2, Usp8, Fzd9, Atp13a4, Ankrd16, Clk3, Vars2, Oprl1, Abcc2, Yif1b, Ttc33, Aifm3, Ciao1, Flnb, Zbtb4,
Slc17a6, Vamp1, Efemp1, Cd83, Edem3, Arrdc1, Optn, Adcyap1, Tspan4, M6pr, Dennd1b, Mgat2, Ggct, Eml4, Mastl, Rbm11, ZNF665, Zfp512, Crybb2, Nox3, Rragb, Pappa2, Ltbp3, Plg, Pparg,
Rora, Elovl1, Fndc4, Klhdc10, Yars1, Ralgapa1, Pcdhgc4, Mtss1, Rab10, ZNF764, Glrx3, Plcxd2, Ints8, C2cd2, Gas6, Ints3, Glrx5, Miga1, Cbr1, Erbb2, Ghsr, Flt3, G6pc3, Fastkd1, Ascc3,
Pip4p1, Asah2, Nectin3, Smg6, Trappc3, Hdac1, Hectd2, Ina, Rusc2, Pcdha7, Rassf8, Orc3, Arap1, Tulp4, Uncx, Ssr1, Tbata, Mapk13, Gon4l, Prss56, Dync2i1, Limk2, Zfp609, Tcp11l1
